# nucleoside diphosphate kinase activity

Organism: Caenorhabditis elegans
Source: Gene Ontology annotations
Aspect: molecular function
Evidence codes: IBA biological aspect of ancestor; IEA electronic annotation

Catalysis of the reaction: ATP + nucleoside diphosphate = ADP + nucleoside triphosphate.

Genes annotated directly (3):
- F38B2.4 (Adenylate kinase isoenzyme 1): enables, IEA
- ndk-1 (Nucleoside diphosphate kinase): enables, IEA; IBA
- Y48G8AL.15 (nucleoside-diphosphate kinase): enables, IEA; IBA

Identifier: GO:0004550
Synonyms: nucleoside-diphosphate kinase activity
Parent terms: is a phosphotransferase activity, phosphate group as acceptor; is a nucleobase-containing compound kinase activity
